# phosphatidylinositol-3,4,5-trisphosphate 5-phosphatase activity

Organism: Candida albicans SC5314
Source: Gene Ontology annotations
Aspect: molecular function
Evidence codes: IEA electronic annotation

1,2-diacyl-sn-glycero-3-phospho-(1D-myo-inositol-3,4,5-trisphosphate) + H2O = 1,2-diacyl-sn-glycero-3-phospho-(1D-myo-inositol-3,4-bisphosphate) + phosphate.

Genes annotated directly (1):
- INP52: enables, IEA

Identifier: GO:0034485
Parent terms: is a phosphatidylinositol trisphosphate phosphatase activity; is a phosphatidylinositol phosphate 5-phosphatase activity
